Organism: Homo sapiens
Source: Harmonizome dataset Reactome Pathways 2024
Set type: pathway
Association: protein-pathway associations from curated pathways
Measurement: association by literature curation

Genes (8):
- LCK (LCK proto-oncogene, Src family tyrosine kinase)
- ELMO1 (engulfment and cell motility 1)
- RAC1 (Rac family small GTPase 1)
- HCK (HCK proto-oncogene, Src family tyrosine kinase)
- CD247 (CD247 molecule)
- FYN (FYN proto-oncogene, Src family tyrosine kinase)
- DOCK2 (dedicator of cytokinesis 2)
- PAK2 (p21 (RAC1) activated kinase 2)

Set: Nef and signal transduction
Link: https://reactome.org/PathwayBrowser/#/R-HSA-164944
